Organism: Homo sapiens
Source: Rat Genome Database Pathway Ontology annotations
Evidence codes: EXP inferred from experiment

Genes annotated directly: EXP from PID (83):
- TFRC (transferrin receptor)
- ACADM (acyl-CoA dehydrogenase medium chain)
- C4BPB (complement component 4 binding protein beta)
- CREB1 (cAMP responsive element binding protein 1)
- AP1B1 (adaptor related protein complex 1 subunit beta 1)
- IGFBP1 (insulin like growth factor binding protein 1)
- BRCA1 (BRCA1 DNA repair associated)
- HADH (hydroxyacyl-CoA dehydrogenase)
- EP300 (EP300 lysine acetyltransferase)
- CPT1B (carnitine palmitoyltransferase 1B)
- HNF4A (hepatocyte nuclear factor 4 alpha)
- APOB (apolipoprotein B)
- POU2F1 (POU class 2 homeobox 1)
- NF1 (neurofibromin 1)
- SP1 (Sp1 transcription factor)
- F2 (coagulation factor II, thrombin)
- PDX1 (pancreatic and duodenal homeobox 1)
- TTR (transthyretin)
- FOXA2 (forkhead box A2)
- SFTPD (surfactant protein D)
- SERPINA1 (serpin family A member 1)
- PCK1 (phosphoenolpyruvate carboxykinase 1)
- ALB (albumin)
- VTN (vitronectin)
- JUN (Jun proto-oncogene, AP-1 transcription factor subunit)
- PRDM15 (PR/SET domain 15)
- NRIP1 (nuclear receptor interacting protein 1)
- FOXA1 (forkhead box A1)
- NKX2-1 (NK2 homeobox 1)
- CREBBP (CREB binding lysine acetyltransferase)
- ALDOB (aldolase, fructose-bisphosphate B)
- XBP1 (X-box binding protein 1)
- CPT1C (carnitine palmitoyltransferase 1C)
- SCGB1A1 (secretoglobin family 1A member 1)
- NFIC (nuclear factor I C)
- FOS (Fos proto-oncogene, AP-1 transcription factor subunit)
- ATP5PF (ATP synthase peripheral stalk subunit F6)
- AR (androgen receptor)
- NR2F2 (nuclear receptor subfamily 2 group F member 2)
- TFF1 (trefoil factor 1)
- ACADVL (acyl-CoA dehydrogenase very long chain)
- SHH (sonic hedgehog signaling molecule)
- APOA1 (apolipoprotein A1)
- PISD (phosphatidylserine decarboxylase)
- FOXF1 (forkhead box F1)
- ABCC8 (ATP binding cassette subfamily C member 8)
- SFTPA1 (surfactant protein A1)
- NDUFV3 (NADH:ubiquinone oxidoreductase subunit V3)
- BDH1 (3-hydroxybutyrate dehydrogenase 1)
- GCG (glucagon)
- CEBPB (CCAAT enhancer binding protein beta)
- NKX3-1 (NK3 homeobox 1)
- DSCAM (DS cell adhesion molecule)
- CYP2C18 (cytochrome P450 family 2 subfamily C member 18)
- FOXA3 (forkhead box A3)
- HNF1A (HNF1 homeobox A)
- SLC2A2 (solute carrier family 2 member 2)
- ESR1 (estrogen receptor 1)
- G6PC1 (glucose-6-phosphatase catalytic subunit 1)
- NR3C1 (nuclear receptor subfamily 3 group C member 1)
- INS (insulin)
- DLK1 (delta like non-canonical Notch ligand 1)
- SOD1 (superoxide dismutase 1)
- CEBPD (CCAAT enhancer binding protein delta)
- COL18A1 (collagen type XVIII alpha 1 chain)
- KLK3 (kallikrein related peptidase 3)
- CPT1A (carnitine palmitoyltransferase 1A)
- NFIB (nuclear factor I B)
- AKT1 (AKT serine/threonine kinase 1)
- HNF1B (HNF1 homeobox B)
- NCOA3 (nuclear receptor coactivator 3)
- GCK (glucokinase)
- AFP (alpha fetoprotein)
- SFTPA2 (surfactant protein A2)
- HMGCS1 (3-hydroxy-3-methylglutaryl-CoA synthase 1)
- TAT (tyrosine aminotransferase)
- PKLR (pyruvate kinase L/R)
- CDKN1B (cyclin dependent kinase inhibitor 1B)
- UCP2 (uncoupling protein 2)
- ALAS1 (5'-aminolevulinate synthase 1)
- KCNJ11 (potassium inwardly rectifying channel subfamily J member 11)
- CEBPA (CCAAT enhancer binding protein alpha)
- NFIA (nuclear factor I A)

Pathway: forkhead class A signaling pathway
The signaling pathway mediated by the FoxA subgroup of forkhead family of transcription factors plays important roles in development and in modulating steroid hormone signaling. Three FoxA genes carry out overlapping yet distinct functions. FOXA1 appears to modulate steroid receptor activity in breast and prostate cancer.
Identifier: PW:0000958
Parent terms: is a forkhead signaling pathway
